# D2202-1

Organism: Homo sapiens
Source: Probes & Drugs

Targets (9):
- NTRK1 (neurotrophic receptor tyrosine kinase 1): inhibitor; biochemical pActivity 7.08
- EPHA8 (EPH receptor A8): biochemical pActivity 6.26
- CDK11A (cyclin dependent kinase 11A): biochemical pActivity 6.43
- DDR1 (discoidin domain receptor tyrosine kinase 1): inhibitor; biochemical pActivity 8.18; cellular pActivity 8.03
- NTRK3 (neurotrophic receptor tyrosine kinase 3): inhibitor; biochemical pActivity 7.75
- MUSK (muscle associated receptor tyrosine kinase): biochemical pActivity 6.28
- DDR2 (discoidin domain receptor tyrosine kinase 2): inhibitor; biochemical pActivity 6.04; cellular pActivity 6.73
- CDK11B (cyclin dependent kinase 11B): biochemical pActivity 6.43
- NTRK2 (neurotrophic receptor tyrosine kinase 2): inhibitor; biochemical pActivity 7.66
